Organism: Homo sapiens
Source: miEAA, miRPathDB Reactome mature

microRNAs (3):
- hsa-miR-324-5p
- hsa-miR-155-5p
- hsa-miR-324-3p

microRNA set: Diseases of Mismatch Repair (MMR)
